Organism: Homo sapiens
Source: Harmonizome dataset InterPro Predicted Protein Domain Annotations
Set type: protein domain
Association: protein-protein domain associations by sequence similarity to domain signatures
Measurement: association by computational motif search

Genes (34):
MTMR4, ZFYVE19, PLEKHF2, WDFY1, RBSN, RIMS1, RUFY1, ZFYVE28, ZFYVE26, PLEKHF1, ANKFY1, EEA1, ZFYVE27, FGD6, ZFYVE1, HGS, RPH3A, FGD1, RIMS2, FGD2, FGD4, FYCO1, RUFY4, FGD3, FGD5,
PIKFYVE, ZFYVE16, MTMR3, RUFY2, ZFYVE21, ZFYVE9, WDFY3, WDFY2, RPH3AL

Gene list: Zinc finger, FYVE-related
Link: https://www.ebi.ac.uk/interpro/entry/IPR017455
